Organism: Mus musculus
Source: Alliance of Genome Resources disease annotations
Evidence codes: IEA electronic annotation

Associated genes (6):
- Rdh5 (retinol dehydrogenase 5): implicated via orthology, IEA based on RDH5 (Hsa)
- Grk1 (G protein-coupled receptor kinase 1): implicated via orthology, IEA based on GRK1 (Hsa)
- Gnat1 (G protein subunit alpha transducin 1): implicated via orthology, IEA based on GNAT1 (Hsa)
- Rlbp1 (retinaldehyde binding protein 1): implicated via orthology, IEA based on RLBP1 (Hsa)
- Nyx (nyctalopin): implicated via orthology, IEA based on NYX (Hsa)
- Rho (rhodopsin): implicated via orthology, IEA based on RHO (Hsa)

Further genes annotated to more specific terms (12):
Cabp4, Cacna1f, Gnb3, Gpr179, Grm6, Gucy2e, Lrit3, Pde6b, Sag, Slc24a1, Trpm1, Trpv3

Disease: night blindness
A retinal disease that is characterized by difficulty or the inability to see in relatively low light.
Identifier: DOID:8499
Synonyms: nyctalopia
Parent terms: is a retinal disease; is a Vision Disorders
Child terms with annotated genes: hereditary night blindness (16)
